# ATF7 (activating transcription factor 7)

Organism: Homo sapiens
Source: ChEA3, ARCHS4 co-expression library
Content: the 300 genes whose expression follows the factor's most closely across public RNA-seq samples

Co-expressed genes (300):
SRRM2, SRCAP, KMT2D, TPP1, WNK1, TNS1, POM121, TNS2, GSTA12P, NFIC, MYADM, TGOLN2, NFIX, NFAT5, CREB3L2, SELENON, AFF1, SMG7, PCBP2, PLBD2, LMOD1, LENG8, ATN1, RAB5B, MTCL2,
MAP4, NID1, MEF2D, MT-ND5, CTNND1, CTDSP2, EPAS1, GBF1, DVL3, EFCAB14, SH3D19, LRP1, ATP2B4, LAMB2, SORBS3, SP1, EP300, RERE, ZMIZ1, EHD2, PDGFRB, SSPN, TGFBR2, GATAD2B, SOS1,
PLXND1, CREBBP, TMEM63B, FMO2, PATL1, CALCOCO1, BGN, HGSNAT, WDTC1, MTRNR2L8, SYNM, PACS1, LTBP3, ATP11A, SKI, NCOR2, BCL6, TMEM131, TLN1, PER3, TJP1, ANKRD52, SORBS1, NCSTN, OR2C3,
KCNJ10, SEC16A, ZSWIM8, ZBTB4, AFF4, CIC, PRRC2A, MAML2, SNX33, IGFBP7, ANGPTL2, ACIN1, COL15A1, MTRNR2L6, LIMD1, CAMTA2, KDM2A, RAB7A, MED12, SASH1, SF1, PRKACA, MSN, FBRS, NAA60,
PRR12, CPSF7, SH3PXD2A, YLPM1, NDST1, KIAA0040, HSPB6, ATXN2L, ADIPOQ, NBPF1, POLR2A, ARHGAP35, GPIHBP1, SPRED2, BMS1P3, FCF1P3, ADGRA2, CSPG4P11, ADD1, RAN, MED13L, GASK1B, NUP214, CS, GLUL,
NOTCH2, ADCY4, CICP14, NCOA6, ZNF609, TMEM94, SNRPF, BAZ2A, GPR79P, ZBED3, PBX2, SNRPD1, UBR4, ECM2, HECTD4, ATXN1L, HCFC1, TBC1D2B, MLLT6, MLXIP, NDUFB1, PRPF8, HUWE1, NOTCH2NLA, PNPLA2,
TPCN1, LPP, H6PD, TESK1, BCL9L, BHLHE40, HNRNPUL1, FTLP12, FAM91A1, ARHGEF17, MINK1, RIPOR1, SETD5, CHRDL1, AHNAK, SLC12A4, ARHGEF6, POM121C, CYBRD1, AQP1, MAN2A2, VPS11, LAMA4, FZD4, GNS,
SUPT6H, PDZD2, DDX17, KMT2C, AOC3, JCAD, PER1, SERPING1, RAB1B, FOXN3, CUX1, METTL2A, PHF2, TIMP2, LTBP4, FMOD, SSC5D, COX5B, PDPR, PHLDB1, INTS3, C1R, ATP5MG, ARID1A, PHF21A,
SYNPO, FILIP1L, UTRN, RPS19, ZBTB47, SETD7, SYVN1, MEOX2, YTHDF3, ZNF275, FHL1, TBCA, MBD6, HMGN1P12, CLU, ZCCHC24, KCTD12, PODN, MAML1, ADGRF5, SP2, SMARCC2, MT-ND4L, RBMS2, UBAP2L,
RPRD2, TMEM214, STAT3, SMARCA2, ELF4, SYNE3, LAMA2, COX7A2, BMPR2, ITGA7, PMP22, PSMA4, EHBP1L1, ABCA8, FOSL2, UBL5, RHOB, DEFB109B, ZFAND3, ATP5MK, HIPK2, CD34, FKBP5, MAST2, KANK2,
TMEM198B, ABL1, LRRC32, CAPN3, ASAP1, RAPGEF3, PXN, AEBP1, ZMIZ2, PTPRM, PTPN23, COX7C, C7, DAG1, BICRAL, SMG1, ELOB, CRTC2, ENG, NUCB1, SEC14L1, UBE2V2, ABI3BP, NUMA1, SNX1,
PEAK1, CBX3, SEMA3G, COXFA4, NPM1, ABHD2, LTBP2, EIF4EBP2, SZRD1, LINC01347, ZNF384, SERTAD2, HOXB3, CAPNS1, ANO6, AQP7, SPICE1, GANAB, CD93, CSRP1, PICALM, SNRPD2, ASXL2, TRRAP, ATP5PD
